# regulation of steroid hormone biosynthetic process

Organism: Homo sapiens
Source: Harmonizome dataset GO Biological Process Annotations
Set type: biological process
Association: gene-biological process associations from curated gene annotations
Measurement: association by literature curation

Any process that modulates the frequency, rate or extent of the chemical reactions and pathways resulting in the formation of steroid hormones,compounds with a 1, 2, cyclopentanoperhydrophenanthrene nucleus that act as hormones. (Gene Ontology, GO_0090030)

Genes (13):
ATP1A1, BMP2, BMP5, BMP6, CYP17A1, DKK3, IGF1R, IGF2, NR3C1, PDE8B, POR, REST, WNT4

Link: http://amigo.geneontology.org/amigo/term/GO:0090030
